Compound: PD230702
Species: Homo sapiens
Database: Probes & Drugs

Targets (7):
- ALDH1A1 (aldehyde dehydrogenase 1 family member A1): biochemical pActivity 4.4
- KDM4E (lysine demethylase 4E): biochemical pActivity 4.55
- LMNA (lamin A/C): biochemical pActivity 7.95
- MAPK1 (mitogen-activated protein kinase 1): biochemical pActivity 5.35
- NPC1 (NPC intracellular cholesterol transporter 1): biochemical pActivity 5.4
- RAB9A (RAB9A, member RAS oncogene family): biochemical pActivity 5.45
- SMN1 (survival of motor neuron 1, telomeric): biochemical pActivity 4.95
